Organism: Homo sapiens
Source: Harmonizome dataset GO Biological Process Annotations 2015
Set type: biological process

Genes (1224):
TMOD4, BCR, OR5AN1, FGFBP3, F2RL1, NXNL2, HOXA5, CBR3, TBX18, OR2S2, HOXA1, MYH13, KRT12, KCNE1, CCKBR, JUN, P2RY1, TNF, AKR1C3, OR6B2, TNNT3, FSCN2, NPY1R, ACTC1, NDUFS6,
COMT, APLP2, OR5M3, ATP8A1, HDAC4, OR5A2, EGFR, AAAS, NPHP1, LAMC3, SMPX, KIFC3, CRYBA1, OR1C1, PDCL, KCNA2, TPM4, UCHL1, OPA3, OR5H2, STRAP, COCH, ARHGAP35, OR5D18, LTB4R,
PPP3CB, NRL, SOBP, VSX1, HTR2A, TPM3, MEF2C, GPR88, OR5M9, HBB, POU6F2, BRAF, HRC, RHO, ZNF385A, AQP5, ACE2, SCN1B, GHRL, GATA4, CRYGD, CREB1, NFE2, CACNB2, CLRN1,
PCARE, ECEL1, GSDME, CRYGA, SLC11A2, TBCE, ATP1A1, KCNA1, TAS2R4, NTRK1, OBP2A, RAB11A, TBX1, TMPRSS11E, OBP2B, TBC1D8, CHRNA9, PRNP, RIN1, PRKAR1B, PAIP2, TAS1R3, KLHL41, NPPA, CACNA1A,
OR13A1, SGCG, CRYBB2, CLN8, AGT, MYL4, GRK2, GPI, RCSD1, RAP1GDS1, CHRM3, MB, NLGN1, RETREG1, PAX3, SHROOM4, OR3A2, OR1E1, OLR1, BCHE, MSTN, GJA8, ATXN2, OR6A2, CNGB3,
OR5F1, CLCNKB, CAMTA2, NRCAM, POU4F1, OR1D2, SNTB1, GIGYF2, AQP1, ZNF354A, ZIC2, CHRNA4, NKX6-2, NPPC, TAAR6, P2RX4, LCE1D, GRM4, PIK3CA, UBR3, MAPK3, PDE6H, FOXC2, PHOX2B, GRIN1,
OR1D5, ECE1, KCNJ10, SLC24A4, OR4D1, ITGB5, NAV2, SPRY2, ADCY1, REEP2, ASIC2, TRPC1, CHL1, RAX, OR7A5, S1PR1, RIC8A, RBP4, DRD3, RGS9, ACE, NTF4, CYFIP1, VDAC1, KCNJ1,
KDM4A, ABLIM1, OTOG, PNKD, FAM107B, RABGGTA, ADCY4, GCNT3, PDE5A, SPTBN4, TRPV2, OR51B5, PBX3, ATP1B1, MARVELD2, SCO2, ADCY5, OR5H1, OR5M10, BLOC1S4, TAS1R1, SCN2B, SLC12A2, OR14C36, SLITRK6,
JAM3, OR11L1, OR1E2, ENPEP, AQP4, NTRK2, PDE6A, APOE, USH1C, EDN1, RYR2, DRD2, CHRNE, TPP1, OR5W2, CYBA, SLIT2, CORIN, SLURP1, PTN, CHRND, ABCG5, HSD11B2, OR8H3, OR6P1,
OR5D14, SRC, RPGR, B3GNT2, MYL2, SGCZ, SCNN1B, OR5P2, ATAD1, OR5AC2, OXTR, CRYBA4, BTC, SHANK1, P2RX3, GPRASP3, GJD2, SMAD5, OR8K1, TNNT1, GCLM, STAT1, ABL1, NIPBL, PRKACB,
ITGA1, FZD4, SOD1, AARS1, ARHGEF11, ROCK2, COL18A1, SLC12A1, MAP2K3, CNGA1, ASIC3, OR8H2, CHMP2B, MOGAT2, CRTC1, VEGFB, AQP7, PITPNA, NFAT5, MYH6, XCL2, NR4A3, LRIG1, PAFAH1B1, TTC8,
MUC4, IMPG1, OR8A1, PDGFB, OR8B4, SLC6A8, IFNG, CHRM2, ADRA2A, LRIG2, SNAI2, ITGA3, CNTNAP1, LGMN, IGF1, OAT, GLRA1, MUSK, KCNIP2, EYA1, GRK1, ADH5, TMIE, OPN5, OR14A16,
RCAN2, PDE3A, GPR21, PRKG1, TMC1, ATP1A3, RP2, GIP, GRM1, TANC1, VDR, PRRT2, TAS2R3, SOAT2, TBX20, SLC6A4, NTSR2, OR5H15, SLC22A6, FZD2, PJA2, PLA2G6, CHRNB1, PAX2, ALDH7A1,
RBP3, TCAP, IL15, AVPR1B, MTHFR, SERPINF1, DLG2, GNAT3, TNNI3, NOX1, OR10Q1, OR8B2, OR5L2, ITGB1, GNAT1, CAMK4, EDN3, MYO5A, MYO7A, NIPSNAP1, RABGGTB, NGF, ANK2, PNLIP, KCNQ2,
OR8D2, PLOD3, ROCK1, VIP, PDC, PLN, P2RX6, ITGA5, MYL6, CCDC78, ASPH, FOXP2, EGR2, CNGA3, BMP4, DMRT3, ATP6V0A4, LRRN4, CRX, KCNAB1, PRKAR1A, OR8G1, FZD9, CACNA1F, SULF2,
GJA3, MKKS, HTR2B, KCNN4, CUX2, PENK, LDLR, CHRM1, PDE6D, CD34, UTRN, TULP1, OR8K5, TAS1R2, SLC5A1, CTNNBIP1, BBS10, DLG1, GTF2A1L, AVP, GUCY1B1, ITGB1BP1, BARHL1, OR5M1, CACNG4,
OR8J3, FLI1, TBL1X, RGR, HOXC10, ZFAND5, MYH8, GPR143, PDE8B, BDNF, GSTM2, CRYM, HMCN1, GSN, TIMM9, OR51B6, TACR2, PTEN, RRH, SORBS1, HTR6, SLC1A4, CNTNAP2, ITPR3, TFAP2B,
KIT, GDNF, EMD, OR8D4, GRIN2C, FOSL1, TRPM1, FOXB1, GUCA1B, PAX6, CAMK2B, CLN6, HCN4, FGFR1, HTR7, MYO3A, AQP3, FGF13, ALOXE3, DTNA, SNTA1, TRPM8, ZNF830, KCNIP3, PLK2,
IL12B, ACO1, OR8D1, NOD2, SOX2, FXYD1, HERC1, KCNJ12, CDKN2D, OXT, CACNG1, HRH3, SCTR, HEXB, DAB2, PSEN2, TRPM5, NBN, SLC26A5, INPP5F, MUC13, FBXO11, DRD5, HEG1, PTGS2,
COL1A1, KLHL3, FABP1, CHM, WHRN, HSBP1, ITGA8, MEOX2, TUSC3, USH2A, HTR1A, HTR1B, ATXN1, STK40, PRKCZ, OR6C2, AMPH, PNOC, AVPR1A, PTCHD1, LMOD1, OMP, NPY, USH1G, GRIN2D,
SCN7A, CACNG2, TMC2, GRIA1, RAX2, HTR4, HRH4, SCN10A, RAB11FIP2, GABRA5, OR5AU1, PGAP1, ADM, TAAR2, CYB5R3, GRIN2B, OR51V1, GUCA1C, MC1R, KCNK5, TH, FYN, ROM1, PXN, RLBP1,
CTNS, NPS, OR51B4, OR5K1, OR6C3, HMGCR, OR51I1, PTPRJ, SLC26A4, OR5D13, GUCY2D, ARR3, NMU, ADRA1A, GJC1, EPAS1, DIAPH1, NLGN2, NEUROD2, MYH11, COPA, NKX2-5, BEST2, GNAS, THRA,
OR52B4, WDR36, CTNND2, SERPINA3, NPR3, CABP4, CSRP3, KPTN, RAB3A, SFRP5, KDM6A, EML2, PPP1R13L, MYO9A, F11R, OTOA, NRAS, PRKRIP1, ADRB3, CDK5, SIX3, OR8K3, ADORA2A, NDP, CNR2,
TNNC1, CXCR2, RAC3, CHRM4, CLIC5, TACSTD2, CLCNKA, TNR, NLGN4X, NRXN1, TIMM10, RNLS, DEAF1, SLC24A1, PDE6G, CKMT2, SGK1, IGF2, HEY2, GPR52, PGAM2, SCT, BBS5, AMN, MYH14,
CRHBP, TPCN2, STAC3, VIPR1, APP, PDE4A, C3AR1, SGCD, ALDH1A3, SERPINF2, GNAL, CACNB4, MYL6B, NYX, BBS1, ATP8B1, UTS2R, VCL, SSPN, FGF12, SLC24A2, DCDC2, NLGN4Y, CPEB3, CDKN1B,
OR5A1, AFF2, MYOG, GNAT2, SLC26A6, ST3GAL4, CACNA1H, SERPING1, ABCA7, KERA, TNNC2, SCNN1A, ADCY3, SLC9A4, OR9K2, NDUFB9, OR6Q1, MYOT, CRHR1, SULF1, TACR1, UCN, ESPN, PRKACA, TRPA1,
TPM2, S100B, MECP2, RYR1, BBS2, SOX14, SHC3, MYO5B, LOXHD1, GRXCR1, CHRNA1, EDNRB, PTPRO, RBFOX2, SGCA, OR51M1, CRYBB1, EIF4EBP2, NMUR1, DLL4, EYA4, KCNE5, CHRNB4, MAP1A, TSPEAR,
MAPK8IP2, SAG, BTBD9, BBS9, HOMER1, CDC42, AGTPBP1, PPT1, KCNK4, MYL3, OR5K4, ADCYAP1, RPE65, RASL10B, MYO1E, SLC17A8, EGR1, GFY, OR2D2, BCL2, CNTN2, OPA1, MUC2, SLC17A7, ADCY8,
STRC, OR8U1, PPEF2, EMP2, HPS1, BFSP2, CLN3, RYR3, OR10A5, FLII, TMOD3, ABCG8, RELN, MAGT1, OPRD1, AGTR2, PDE6C, NPHS1, NCAM2, CNTN5, ARC, ADCY6, MUC6, CALCA, YES1,
NTS, HLA-DRA, HOXD10, TJP1, ZNF513, JSRP1, AXIN1, TAAR8, FKBP1A, GCLC, SLMAP, PRR4, TLX3, PIK3C2A, PRKACG, OR9Q2, AIPL1, EYA3, EDN2, ATP2B2, TIMM8B, LHX8, AZU1, IRX5, CACNA1S,
ADCY7, PRKAR2B, DHRS3, PRKAR2A, STRA6, GUCA1A, TAC1, MYH1, GJB2, GBX1, THRB, RPS6KB1, TULP2, KCNJ2, OR5M11, ACTG2, ADRB2, MME, SCNN1G, HOXB8, AVPR2, CERT1, COL4A3, TFF1, CFTR,
OR5B17, LRTOMT, PROK2, ADORA1, NQO2, OR6B3, CHRNA10, RIPOR2, MRGPRX2, OR9I1, CNNM4, CHD7, TRPV1, TJP2, OR5B3, CEACAM16, ABCC6, SLC26A3, TMOD1, CACNA1C, KEL, DMD, NOS1, GAS6, TMOD2,
TIMP3, SRRM4, OR5I1, DRGX, KLK8, PLCB2, COL11A2, OR5L1, ATG5, CYP4F2, MAPK1, JPH4, NEDD4L, FKBP1B, TNNI2, PPP1R1B, RDH12, MYL9, RGS2, HPN, AKR1C1, GJA1, HMOX1, F5, ABR,
CRYAB, CLCN1, TAS2R20, MYLK3, OR5H6, FXN, PTPRZ1, NETO1, GATA6, UNC13B, OR10J1, RDH5, GJC3, SLC67A1, CALHM1, KCNMA1, GALR3, GRIN2A, HTR1D, ADRB1, RPL38, OR51I2, OR5D16, NR2E3, OR9Q1,
ABL2, REN, ALDOA, ADAM2, RPGRIP1, NPR1, RDH8, CLCN5, P2RX7, MYL12B, OR5K3, OCLM, GLP1R, SLC45A2, GM2A, CAMK2D, NLGN3, SCN4A, ADRA1B, F2R, OR5C1, RDH10, MIP, HAS2, NRXN3,
HYAL2, HRH2, MYO3B, OR9G4, SORCS3, IRAG1, MYOC, TTN, HRAS, GJA5, GRK7, GJB6, CNGA2, GRM5, SLC6A1, DLG4, TLN1, EPO, LEF1, RP9, CRYGB, UNC119, OPN1SW, KCNJ8, SERPINB6,
MYOM2, CRYBB3, SLC52A3, SCN5A, CHST10, OR52A1, ADGRV1, SPART, GNG13, FAM161A, NHERF1, RBFOX1, NPAS3, FOS, SIX1, MCAM, ACTA2, TAS2R5, RAMP2, SLC8A1, BDKRB2, ACVRL1, OR8U3, ELN, CEMIP,
ATP2A1, MYH4, TRIM63, TFAP2A, EPB41, DES, WDR1, SCN8A, TAFAZZIN, CASP3, SCNN1D, LMOD3, PLCB1, FOXS1, POU3F4, GMFB, TIMM13, GRM8, MYO15A, GLS, SLC6A3, POMK, TUB, PKD1L3, OTOS,
CYP11B2, SIX6, GUCA2B, OR8I2, UTS2, ATP8A2, DBH, MDK, GUCY2F, PKD2L1, DRD4, SRF, OR5H14, WNT10B, OTOF, SORBS3, ADRA1D, OR1Q1, MYBPC3, GJB4, NTAN1, UGT1A7, CNR1, FGF14, AGTR1,
CNGB1, SMTN, LHCGR, RGS14, OR5AK2, ANGPT1, SPATA7, HTT, OR5B21, OR5K2, TAAR1, NPC1L1, MYH2, SYNGAP1, APBB1, TPRN, OR2M4, P2RX2, ASIC1, CRH, ADCY2, GLRB, MYO6, OR5AP2, MYH3,
COL11A1, PCDH15, TRDN, ATP1A2, RD3, UMOD, KNG1, NFASC, SHANK3, RGS16, VLDLR, PRCD, STATH, GALR2, CDH1, ADCY9, OR5AS1, SCN1A, GCH1, OR5AR1, NOS3, JAKMIP1, CHUK, AQP2, NOB1,
OR52D1, AOC2, PBLD, SCN4B, BEST1, LCN1, PDE2A, BDKRB1, KCNH2, OR14J1, CLDN19, IGDCC3, NDN, VSIG1, XPNPEP3, TEK, NPAS1, WFS1, MYOM1, OR8H1, OR8J1, MYL1, KLF15, POU4F3, SOX9,
ANKRD2, CACNA1D, NRXN2, OR10W1, EPHB2, GABRB3, PAK5, OR52A5, CRYGC, PRKCG, OR5P3, CALB1, MYH7, HOXB2, LHFPL5, MYH10, CHRM5, TLR9, GJB3, GSX2, SOD2, SLC26A7, JPH3, RPS6KA2, COL2A1,
ARG2, CRYZ, CHRNG, SLC1A3, GABRB2, OPN4, NF1, VAX2, P2RX1, SRSF1, DRD1, RP1, EI24, TRPM4, GAMT, MYLK, GPR179, MYO1A, OR8B8, SLC4A5, TYR, FEN1, TSHZ3, TPM1, DOP1B,
LMOD2, OR10A3, KIRREL1, CDH3, EDNRA, IFT20, OR5B12, OR10V1, OR8B12, OR5J2, OR8B3, SSTR2, LUM, RS1, AMFR, GAA, GNAO1, IL1B, ABCA4, GUCY1A1, OPRK1, RCVRN, IMPG2, GPX1, TGFBI,
WNK4, RCAN1, OPRM1, MYOF, ATXN7, CXCL12, AQP6, SLC12A5, TAS2R60, ACTA1, BBS7, OR5M8, DNAJC19, CAV1, PRKN, ICAM1, CHRNB2, OR14I1, KRAS, CDH23, PRPH2, DBI, GNB1, HNF1A, RRM2B,
OPRL1, TECTA, TMPRSS3, CYP1B1, CALD1, NPPB, TRPM3, TRIM72, PABPN1, FAS, HOXD1, PTGER3, HMX3, IAPP, RIMS1, STBD1, OTOR, BBS4, CLDN16, CYP4A11, POU4F2, GRM7, IL1RN, ATG7, MYLK2,
RASGRF1, NR2E1, HIF1A, KCNQ1, GABRR2, SCN3B, ATP6V1B1, PDE4D, GPR161, AQP9, MANF, MAP2K6, VSX2, CXCL10, CYP4F12, TLR4, NPHS2, C5AR1, IREB2, CASQ2, PSEN1, INPP5K, GPR155, GRHPR, ARL6,
OR5B2, KCNQ4, DGCR2, EFEMP1, LAMB2, TCF15, E2F4, JAG2, CFLAR, SHANK2, PDE1B, FOXC1, LRAT, JCHAIN, BTG2, KCNJ11, PDE6B, HRH1, PJVK, CYP4V2, NEFL, WDR19, ADORA2B, CNGA4

Set: system process
A multicellular organismal process carried out by any of the organs or tissues in an organ system. An organ system is a regularly interacting or interdependent group of organs or tissues that work together to carry out a biological objective. (Gene Ontology, GO_0003008)
Link: http://amigo.geneontology.org/amigo/term/GO:0003008
